GO term: protein tyrosine/serine/threonine phosphatase activity
Species: Saccharomyces cerevisiae S288C
Database: Gene Ontology annotations
Description: Catalysis of the reactions: protein serine + H2O = protein serine + phosphate; protein threonine phosphate + H2O = protein threonine + phosphate; and protein tyrosine phosphate + H2O = protein tyrosine + phosphate.
Identifier: GO:0008138
Parent terms: is a phosphoprotein phosphatase activity
Child terms with annotated genes: MAP kinase tyrosine/serine/threonine phosphatase activity (2)
Aspect: molecular function
Evidence codes: IBA biological aspect of ancestor; IDA direct assay; IEA electronic annotation; ISA sequence alignment

Genes annotated directly (4):
- MSG5 (tyrosine/serine/threonine protein phosphatase MSG5): enables, IDA PMID:8306972; IDA (part of negative regulation of cell integrity MAPK cascade) PMID:8306972; IEA
- SDP1 (mitogen-activated protein kinase tyrosine protein phosphatase SDP1): enables, IEA
- PPS1 (tyrosine/serine/threonine protein phosphatase PPS1): enables, IDA PMID:9083070; IEA; IBA
- YVH1 (tyrosine protein phosphatase YVH1): enables, IEA; IBA; ISA PMID:1334559
